# Gram-Negative Bacterial Infections

Organism: Homo sapiens
Source: DisGeNET, all sources
Class: Disease or Syndrome

Score 0.3 or more (1):
- RNASE3 (ribonuclease A family member 3)

Score 0.1 to 0.3 (1):
TLR4

Score below 0.1, mostly text-mined (22):
CD14 IL6 AOAH CASP4 CHIT1 CRP FGF7 HSPA5 NEDD4 TAS2R38 SET TLR2 TYRP1 TFPI2 PROM1 TRPA1 TBPL1 ZNF365 PHLPP1 GSDMD IL33 PCSK9

UMLS: C0085423
